adrenomedullin receptor activity
Bos taurus, Gene Ontology annotations

Combining with adrenomedullin to initiate a change in cell activity.

Identifier: GO:0001605
Parent terms: is a calcitonin family receptor activity
Aspect: molecular function
Evidence codes: IBA biological aspect of ancestor; IEA electronic annotation

Genes annotated directly (3):
- CALCRL (calcitonin receptor like receptor): enables, IBA; IEA
- RAMP3 (receptor activity modifying protein 3): enables, IEA
- RAMP2 (receptor activity modifying protein 2): enables, IEA
